GO term: negative regulation of odontoblast differentiation
Species: Gallus gallus
Database: Gene Ontology annotations
Description: Any process that stops, prevents or reduces the frequency, rate or extent of odontoblast differentiation.
Identifier: GO:1901330
Synonyms: down regulation of odontoblast differentiation; down-regulation of odontoblast differentiation; downregulation of odontoblast differentiation
Parent terms: is a inhibition of neuroepithelial cell differentiation; is a regulation of odontoblast differentiation
Regulates: negatively regulates odontoblast differentiation
Aspect: biological process
Evidence codes: IEA electronic annotation

Genes annotated directly (1):
- MSX1 (msh homeobox 1): involved in, IEA
